reye syndrome
Homo sapiens, Harmonizome dataset DISEASES Text-mining Gene-Disease Association Evidence Scores

Set type: disease
Association: gene-disease associations from automated text-mining of biomedical literature
Measurement: association by text-mining

Genes (71):
OTC, PC, GOT1, DHTKD1, GOT2, HMGCL, ETFDH, GOT1L1, HADHA, OGDH, CIDEB, G6PC1, ECHS1, CARD10, SLC22A5, ACADM, TXNIP, GCDH, F2, TEAD2, HADH, DLST, ASS1, LHX4, CKAP5,
PANK1, PYCARD, GLS, CPT2, CS, ADH5, ALB, CFI, GLUL, LTBR, NOL3, CYP2B6, AMY2A, PROK2, GLS2, TXN, IDH2, NDUFAB1, CYP3A4, CNOT2, ATP11A, PYGB, NFIA, ODC1, PYGL,
SOD3, PYGM, RXRA, NFKB1, CCNE1, ENO2, SLC1A3, INS, IVD, MDH2, MDH1, CASP7, CFP, IRF3, IARS1, DAPK1, PIK3C2A, GADD45A, SLC1A2, TTR, OAT
